BMP1 (Homo sapiens): relations recorded in MSigDB transcription factor motif sets

BMP1 has its expression controlled by IL10; KLF12; LEF1; MAZ; MEIS1; MYOD1; NKX2-1; PRRX2; REPIN1; TGIF1; VSX1.